phosphate ion transport
Bos taurus, Gene Ontology annotations

The directed movement of phosphate ions into, out of or within a cell, or between cells, by means of some agent such as a transporter or pore.

Identifier: GO:0006817
Parent terms: is a inorganic anion transport
Child terms with annotated genes: phosphate ion transmembrane transport (10); sodium-dependent phosphate transport (6)
Aspect: biological process
Evidence codes: IEA electronic annotation; ISS sequence or structural similarity

Genes annotated directly (6):
- SLC17A6 (solute carrier family 17 member 6): involved in, ISS
- SLC17A7 (solute carrier family 17 member 7): involved in, ISS; IEA
- SLC20A1 (solute carrier family 20 member 1): involved in, IEA
- SLC20A2 (solute carrier family 20 member 2): involved in, IEA
- SLC34A2 (solute carrier family 34 member 2): involved in, IEA; ISS
- SLC34A3 (solute carrier family 34 member 3): involved in, IEA

Further genes annotated to more specific terms (9):
ANKH, LOC616319, SLC17A4, SLC25A3, SLC34A1, SLC37A1, SLC37A2, SLC37A4, XPR1
